Transcription factor: ZNF250 (zinc finger protein 250)
Species: Homo sapiens
Database: ChEA3 tissue library, colon
Content: genes co-expressed with the factor in samples of this tissue

Co-expressed genes (300):
PRR3, ZNF595, ZNF791, ALG11, MEIOC, SMYD4, MORN1, C17orf75, ATG10, TUBGCP5, ZNF555, FAAP24, MPLKIP, MAP3K15, ARL17B, CYB5R4, ZNF345, HINFP, EFHB, ZNF875, IFT22, SLC27A5, PCBD2, HYKK, DTWD1,
CLHC1, KCNE4, ZNF566, SPEF2, SCAI, ZNF570, TTLL5, DCAF10, YAF2, CCDC163, EFCAB5, HAUS3, AK9, AP4S1, APBA3, CDC20B, CRYBB2P1, ZNF396, RNFT2, ALG14, ZBTB25, AP3B2, FAM76A, KIAA0825, ANAPC15,
PSTK, ZNF540, STPG1, NDUFV3, TMEM17, CCDC90B, TRIM13, CSTPP1, MTRFR, HEMK2, CMSS1, REV3L, SYNPO2L, INPP5B, FBXL18, PAAF1, PPP5D1P, MBD5, MMACHC, TMEM116, CHMP1B2P, MTHFD2L, GPATCH2, CHST12, SLC9B1,
RP11-286N22.8, PHC3, ZSCAN5A, ZNF557, ZNF200, CRYZL1, SYN3, THAP6, BET1, DAAM1, CATSPERG, EFCAB11, GPATCH2L, SDCCAG8, EFHC1, UGGT2, ZNF568, INO80C, DNAL1, C12orf76, HERC2P4, CCDC142, FAM221A, ZNF620, USP8,
TBCK, FHIT, TAMM41, PDCD6IPP2, FBXO24, KCNAB3, ABCB5, PPIL6, SMAD2, TCEANC2, IRAK1BP1, UTS2B, EIF4E, MOK, CCDC144BP, CCDC127, ZNF707, ZNF2, DUSP19, ARSG, EID2B, RP3-449O17.1, HOOK3, ZNF426, ZNF674,
UBXN2A, ALG9, POLR2J3, PRR19, KANSL1L, INTS6, ABRAXAS1, TTC5, CECR2, FTO, FAM228B, KCNB1, DRC8, AP5S1, PIGP, TERF1, PAPOLG, ZNF585A, HACE1, ORC4, SLFN12L, PRKN, ZBTB3, ZC3H8, TPTEP1,
MR1, CTD-3105H18.18, PXMP4, ZNF850, RP11-455G16.1, ZNG1C, GARNL3, MROH8, ZDHHC24, SCLY, CNKSR3, ZNF835, WDR31, METTL2B, APOL4, UNC79, TBC1D24, TLL2, PGBD4, MTO1, NME7, SLC35E3, ZNF383, WHAMMP3, POLR3A,
SAR1B, ZNF480, LRCH3, PROSER3, RP5-1000K24.2, CCDC122, SMIM8, ZSCAN25, ZNF445, CCDC157, RNF115, ATP9B, SETMAR, RGPD5, CMC2, SPRYD4, INTU, C2orf81, ZNF280D, MDM4, CLN5, ASB3, LNP1, RP11-307A17.2, ZNF382,
CCDC7, MACROD2, UTP11, AP1M1, SLC47A1, ZNF430, HNRNPA1P54, TOR1AIP2, GRM7, ZSCAN30, FYB2, CDH8, ZNF814, ZNF670-ZNF695, NR2C1, UBE2D4, SSTR2, ODF2L, FAM47E, ZNF527, ZNF7, CDKAL1, ZNF37A, WDPCP, FAM227A,
OLA1P3, DLEU1, SLC4A1AP, MIPOL1, SCAND2P, C18orf32, PTGES3L, ZNF891, RPAP2, DELEC1, SPATA6L, ZNF726, TEX9, POP4, FDXACB1, CRPPA, MCF2L2, CFAP251, FAM241A, HTN1, SAG, TMEM239, XRCC2, TTC7B, QTMAN,
NSRP1, KCNV1, FER1L5, METTL8, CCDC125, EFCAB6, RICTOR, AL023806.1, CFAP74, ABCB9, HERC4, LDHAL6CP, KIN, ZDHHC15, GALR1, SRD5A1, TMEM192, PCDHB11, ZNF283, MYLK3, RFX2, TAF8, RPS6KA5, RNASEH2B, ZNF658,
MORC4, EYS, TBC1D7, NANOG, SFXN2, KYNU, MLANA, ADAM32, ULK2, STOML1, OPA3, SCD5, NCMAP, RP11-169L17.3, HAUS2, NME6, CYSLTR1, FMC1, CYP46A1, KIR3DX1, RP11-111M22.2, NKAP, C12orf43, MAGI2, ACBD7
